Organism: Homo sapiens
Source: Harmonizome dataset DrugBank Drug Targets
Set type: drug
Association: protein-drug associations by manual literature curation
Measurement: association by literature curation

Genes (7):
- PTGS1 (prostaglandin-endoperoxide synthase 1)
- CYP2E1 (cytochrome P450 family 2 subfamily E member 1)
- GABRA1 (gamma-aminobutyric acid type A receptor subunit alpha1)
- GABRA5 (gamma-aminobutyric acid type A receptor subunit alpha5)
- TSPO (translocator protein)
- GABRA2 (gamma-aminobutyric acid type A receptor subunit alpha2)
- GABRA3 (gamma-aminobutyric acid type A receptor subunit alpha3)

Set: Zopiclone
Link: http://www.drugbank.ca/drugs/DB01198
